# Muggenthaler-Chowdhury-Chioza syndrome

Organism: Xenopus tropicalis
Source: Alliance of Genome Resources disease annotations
Evidence codes: IEA electronic annotation

A syndrome characterized by craniofacial dysmorphism, most consistently hypertelorism and a broad flat nose, myopia, and variable additional features including congenital cardiac anomalies, orofacial clefting, and hearing loss that has material basis in homozygous or compound heterozygous mutation in the HYAL2 gene on chromosome 3p21.

Associated genes (1):
- hyal2 (hyaluronidase 2): implicated via orthology, IEA based on HYAL2 (Hsa)

Identifier: DOID:0070805
Synonyms: FRONTONASAL DYSPLASIA AND MYOPIA WITH OR WITHOUT CARDIAC MALFORMATION AND CLEFT LIP/PALATE; HYAL2-RELATED DISORDER; MCCS
Parent terms: is a autosomal recessive disease; is a syndrome
